Organism: Homo sapiens
Source: Enrichr library Rummagene transcription factors
Set type: gene sets mined from supplementary tables of open-access papers
Resource: https://rummagene.com/

Genes (35):
ANXA1 APBB2 ATP6AP1 BANK1 CD302 CNTFR CPE CPT1A DCUN1D1 EFNA3 FBLN2 FGF12 FKBP4 GLUL GNB2 GZMA HNRNPU IL18R1 IL33R IRF7 MPZL2 OPN3 OR1D2 OR1D4 OR1D5
PAX7 PXN SDHC SEC11A SMC2 SSRP1 TMED2 TPSAB1 TPSB2 UPP1

Gene set: PMC7300082-41598 2020 66556 MOESM11 ESM.xlsx-Supplementary Table 10-CEBPB CEBPB
Study: PMC7300082
